Gene list: PMC5101236 F1
Species: Homo sapiens
Database: Enrichr library PFOCR Pathways 2023
Study: PMC5101236
Set type: genes read from a pathway figure of a published paper
Resource: https://pfocr.wikipathways.org/

Genes (10):
SOS1, MYC, MET, MTOR, KDR, KRAS, JUN, FLT1, FOS, NRP1
